GO term: 3-chloroallyl aldehyde dehydrogenase activity
Species: Arabidopsis thaliana
Database: Gene Ontology annotations
Description: Catalysis of the reaction: 3-chloroallyl aldehyde + H2O = 2 H+ + 2 e- + 3-chloroacrylic acid.
Identifier: GO:0004028
Parent terms: is a oxidoreductase activity, acting on the aldehyde or oxo group of donors, NAD or NADP as acceptor
Aspect: molecular function
Evidence codes: ISS sequence or structural similarity

Genes annotated directly (2):
- ALDH3H1 (aldehyde dehydrogenase 3H1): enables, ISS PMID:11849595
- ALDH3I1 (aldehyde dehydrogenase 3I1): enables, ISS PMID:11849595
